GO term: meprin A complex
Species: Rattus norvegicus
Database: Gene Ontology annotations
Description: A protein complex that is located in the cell membrane, and is involved in the metabolism of peptides, including neuropeptides. The complex has metalloendopeptidase activity that catalyzes the hydrolysis of protein and peptide substrates, preferentially on carboxyl side of hydrophobic residues.
Identifier: GO:0017090
Synonyms: PABA peptide hydrolase complex
Parent terms: is a membrane protein complex
Aspect: cellular component
Evidence codes: IDA direct assay; ISO sequence orthology

Genes annotated directly (2):
- Mep1a (meprin A subunit alpha): part of, IDA PMID:12437103; ISO
- Mep1b (meprin A subunit beta): part of, ISO
